RO4493941-000
Homo sapiens, Probes & Drugs

Targets (11):
- DYRK1A (dual specificity tyrosine phosphorylation regulated kinase 1A): inhibitor; biochemical pActivity 5.96
- CLK4 (CDC like kinase 4): inhibitor; biochemical pActivity 6.98
- CSNK2A1 (casein kinase 2 alpha 1): inhibitor; biochemical pActivity 7.66
- CSNK2A3 (casein kinase 2 alpha 3): inhibitor; biochemical pActivity 7.66
- PIK3CA (phosphatidylinositol-4,5-bisphosphate 3-kinase catalytic subunit alpha): inhibitor; biochemical pActivity 6.62
- CLK1 (CDC like kinase 1): inhibitor; biochemical pActivity 6.28
- FLT3 (fms related receptor tyrosine kinase 3): inhibitor; biochemical pActivity 6.02
- COQ8A (coenzyme Q8A): inhibitor; biochemical pActivity 6.03
- CSNK2A2 (casein kinase 2 alpha 2): inhibitor; biochemical pActivity 7.64
- AAK1 (AP2 associated kinase 1): inhibitor; biochemical pActivity 5.95
- FECH (ferrochelatase): inhibitor; biochemical pActivity 5.71
